# Macromolecule Catabolic Process (GO:0009057)

Organism: Homo sapiens
Source: Enrichr library GO Biological Process 2026
Set type: genes annotated to a Gene Ontology biological process
Resource: http://www.geneontology.org/

Genes (74):
- PITRM1 (pitrilysin metallopeptidase 1)
- MDM2 (MDM2 proto-oncogene)
- FAP (fibroblast activation protein alpha)
- USE1 (unconventional SNARE in the ER 1)
- TPP1 (tripeptidyl peptidase 1)
- CTRL (chymotrypsin like)
- CLN8 (CLN8 transmembrane ER and ERGIC protein)
- HTRA2 (HtrA serine peptidase 2)
- TGFB1 (transforming growth factor beta 1)
- CTSW (cathepsin W)
- CTSZ (cathepsin Z)
- DPP7 (dipeptidyl peptidase 7)
- SH3GLB1 (SH3 domain containing GRB2 like, endophilin B1)
- DENND3 (DENN domain containing 3)
- AFG3L2 (AFG3 like matrix AAA peptidase subunit 2)
- PIK3R4 (phosphoinositide-3-kinase regulatory subunit 4)
- PGPEP1 (pyroglutamyl-peptidase I)
- SQSTM1 (sequestosome 1)
- CTSB (cathepsin B)
- NEDD4L (NEDD4 like E3 ubiquitin protein ligase)
- CLN6 (CLN6 transmembrane ER protein)
- PSMB1 (proteasome 20S subunit beta 1)
- CAPN2 (calpain 2)
- CTSF (cathepsin F)
- UCHL3 (ubiquitin C-terminal hydrolase L3)
- CTSL (cathepsin L)
- RSPRY1 (ring finger and SPRY domain containing 1)
- LRSAM1 (leucine rich repeat and sterile alpha motif containing 1)
- LGMN (legumain)
- ELANE (elastase, neutrophil expressed)
- CTSV (cathepsin V)
- UVRAG (UV radiation resistance associated)
- SNX25 (sorting nexin 25)
- BECN1 (beclin 1)
- CASP3 (caspase 3)
- CTSC (cathepsin C)
- LAMP2 (lysosome associated membrane protein 2)
- CTSH (cathepsin H)
- CHEK2 (checkpoint kinase 2)
- NEDD4 (NEDD4 E3 ubiquitin protein ligase)
- LONP1 (lon peptidase 1, mitochondrial)
- CAPN3 (calpain 3)
- SMURF1 (SMAD specific E3 ubiquitin protein ligase 1)
- CASP7 (caspase 7)
- KIF16B (kinesin family member 16B)
- UTP25 (UTP25 small subunit processome component)
- CTSS (cathepsin S)
- MAGEA2 (MAGE family member A2)
- CTSO (cathepsin O)
- CLN5 (CLN5 lysosomal BMP synthase)
- MMP14 (matrix metallopeptidase 14)
- CLPP (caseinolytic mitochondrial matrix peptidase proteolytic subunit)
- SLC6A7 (solute carrier family 6 member 7)
- MVB12A (multivesicular body subunit 12A)
- GZMB (granzyme B)
- CLPX (caseinolytic mitochondrial matrix peptidase chaperone subunit X)
- SIAH1 (siah E3 ubiquitin protein ligase 1)
- CTSK (cathepsin K)
- PPT1 (palmitoyl-protein thioesterase 1)
- PRSS16 (serine protease 16)
- UCHL1 (ubiquitin C-terminal hydrolase L1)
- ADAMTS12 (ADAM metallopeptidase with thrombospondin type 1 motif 12)
- IDE (insulin degrading enzyme)
- RAB12 (RAB12, member RAS oncogene family)
- CASP8 (caspase 8)
- GZMA (granzyme A)
- PSMA6 (proteasome 20S subunit alpha 6)
- ADAMTS7 (ADAM metallopeptidase with thrombospondin type 1 motif 7)
- MAGEC2 (MAGE family member C2)
- MALT1 (MALT1 paracaspase)
- RNF5 (ring finger protein 5)
- AOAH (acyloxyacyl hydrolase)
- TRIM24 (tripartite motif containing 24)
- RNF123 (ring finger protein 123)
